Organism: Mus musculus
Source: miEAA, miRWalk GO mature

microRNAs (21):
- mmu-miR-17-5p
- mmu-miR-30e-5p
- mmu-miR-301b-3p
- mmu-miR-34b-5p
- mmu-miR-223-3p
- mmu-miR-15a-5p
- mmu-miR-103-3p
- mmu-miR-9-5p
- mmu-let-7b-5p
- mmu-miR-26a-5p
- mmu-miR-128-3p
- mmu-miR-149-5p
- mmu-miR-181a-5p
- mmu-miR-196a-5p
- mmu-miR-137-3p
- mmu-miR-425-5p
- mmu-miR-219a-5p
- mmu-let-7c-5p
- mmu-miR-758-3p
- mmu-miR-541-5p
- mmu-miR-24-3p

microRNA set: GO0048712 negative regulation of astrocyte differentiation
